# Integral component of mitochondrial membrane

Organism: Homo sapiens
Source: Enrichr library Jensen COMPARTMENTS
Set type: proteins located in a subcellular compartment
Resource: http://compartments.jensenlab.org/

Genes (53):
- ABCB10 (ATP binding cassette subfamily B member 10)
- ABCB6 (ATP binding cassette subfamily B member 6 (LAN blood group))
- AFG3L2 (AFG3 like matrix AAA peptidase subunit 2)
- APOO (apolipoprotein O)
- APOOL (apolipoprotein O like)
- ARMCX3 (armadillo repeat containing X-linked 3)
- BAK1 (BCL2 antagonist/killer 1)
- BID (BH3 interacting domain death agonist)
- BNIP3 (BCL2 interacting protein 3)
- CHCHD3 (coiled-coil-helix-coiled-coil-helix domain containing 3)
- CHCHD6 (coiled-coil-helix-coiled-coil-helix domain containing 6)
- COA1 (cytochrome c oxidase assembly factor 1)
- COA3 (cytochrome c oxidase assembly factor 3)
- COQ2 (coenzyme Q2, polyprenyltransferase)
- COX18 (cytochrome c oxidase assembly factor COX18)
- CPT1A (carnitine palmitoyltransferase 1A)
- DMPK (DM1 protein kinase)
- ETFDH (electron transfer flavoprotein dehydrogenase)
- FUNDC1 (FUN14 domain containing 1)
- FUNDC2 (FUN14 domain containing 2)
- GDAP1 (ganglioside induced differentiation associated protein 1)
- IMMT (inner membrane mitochondrial protein)
- L2HGDH (L-2-hydroxyglutarate dehydrogenase)
- MCU (mitochondrial calcium uniporter)
- MCUB (mitochondrial calcium uniporter dominant negative subunit beta)
- MCUR1 (mitochondrial calcium uniporter regulator 1)
- MFF (mitochondrial fission factor)
- MGARP (mitochondria localized glutamic acid rich protein)
- MICOS13 (mitochondrial contact site and cristae organizing system subunit 13)
- MICU1 (mitochondrial calcium uptake 1)
- MUL1 (mitochondrial E3 ubiquitin protein ligase 1)
- OXA1L (OXA1L mitochondrial inner membrane insertase)
- PET100 (PET100 cytochrome c oxidase chaperone)
- PINK1 (PTEN induced kinase 1)
- PISD (phosphatidylserine decarboxylase)
- PPOX (protoporphyrinogen oxidase)
- RHOT1 (ras homolog family member T1)
- RHOT2 (ras homolog family member T2)
- SLC8B1 (solute carrier family 8 member B1)
- SMDT1 (single-pass membrane protein with aspartate rich tail 1)
- SYNJ2BP (synaptojanin 2 binding protein)
- TIMM17A (translocase of inner mitochondrial membrane 17A)
- TIMM17B (translocase of inner mitochondrial membrane 17B)
- TIMM23 (translocase of inner mitochondrial membrane 23)
- TIMM23B (translocase of inner mitochondrial membrane 23 homolog B)
- TMEM11 (transmembrane protein 11)
- TMEM70 (transmembrane protein 70)
- TOMM20 (translocase of outer mitochondrial membrane 20)
- TOMM20L (translocase of outer mitochondrial membrane 20 like)
- TOMM22 (translocase of outer mitochondrial membrane 22)
- TOMM40 (translocase of outer mitochondrial membrane 40)
- TOMM7 (translocase of outer mitochondrial membrane 7)
- UQCC3 (ubiquinol-cytochrome c reductase complex assembly factor 3)
